# voltage-gated cation channel activity

Organism: Homo sapiens
Source: Harmonizome dataset GO Molecular Function Annotations
Set type: molecular function
Association: gene-molecular function associations from curated gene annotations
Measurement: association by literature curation

Catalysis of the transmembrane transfer of a cation by a voltage-gated channel. A cation is a positively charged ion. A voltage-gated channel is a channel whose open state is dependent on the voltage across the membrane in which it is embedded. (Gene Ontology, GO_0022843)

Genes (147):
- KCND2 (potassium voltage-gated channel subfamily D member 2)
- KCNK18 (potassium two pore domain channel subfamily K member 18)
- TMEM266 (transmembrane protein 266)
- CNGA4 (cyclic nucleotide gated channel subunit alpha 4)
- CNGA3 (cyclic nucleotide gated channel subunit alpha 3)
- KCNAB2 (potassium voltage-gated channel subfamily A regulatory beta subunit 2)
- KCNH2 (potassium voltage-gated channel subfamily H member 2)
- CACNG3 (calcium voltage-gated channel auxiliary subunit gamma 3)
- KCNE4 (potassium voltage-gated channel subfamily E regulatory subunit 4)
- KCNH8 (potassium voltage-gated channel subfamily H member 8)
- KCNIP2 (potassium voltage-gated channel interacting protein 2)
- CACNA1I (calcium voltage-gated channel subunit alpha1 I)
- CACNG6 (calcium voltage-gated channel auxiliary subunit gamma 6)
- KCNB2 (potassium voltage-gated channel subfamily B member 2)
- KCNT2 (potassium sodium-activated channel subfamily T member 2)
- CACNA1S (calcium voltage-gated channel subunit alpha1 S)
- CNGA1 (cyclic nucleotide gated channel subunit alpha 1)
- HCN3 (hyperpolarization activated cyclic nucleotide gated potassium channel 3)
- KCNC1 (potassium voltage-gated channel subfamily C member 1)
- KCNQ4 (potassium voltage-gated channel subfamily Q member 4)
- GRIN1 (glutamate ionotropic receptor NMDA type subunit 1)
- HCN4 (hyperpolarization activated cyclic nucleotide gated potassium channel 4)
- KCNV1 (potassium voltage-gated channel modifier subfamily V member 1)
- CNGA2 (cyclic nucleotide gated channel subunit alpha 2)
- KCNMA1 (potassium calcium-activated channel subfamily M alpha 1)
- SCN9A (sodium voltage-gated channel alpha subunit 9)
- SCN2B (sodium voltage-gated channel beta subunit 2)
- SCN1B (sodium voltage-gated channel beta subunit 1)
- CACNG5 (calcium voltage-gated channel auxiliary subunit gamma 5)
- KCNC4 (potassium voltage-gated channel subfamily C member 4)
- KCNA2 (potassium voltage-gated channel subfamily A member 2)
- KCNJ14 (potassium inwardly rectifying channel subfamily J member 14)
- KCNA1 (potassium voltage-gated channel subfamily A member 1)
- SCN1A (sodium voltage-gated channel alpha subunit 1)
- KCND3 (potassium voltage-gated channel subfamily D member 3)
- CATSPER4 (cation channel sperm associated 4)
- CNGB1 (cyclic nucleotide gated channel subunit beta 1)
- CACNA1E (calcium voltage-gated channel subunit alpha1 E)
- ASIC2 (acid sensing ion channel subunit 2)
- CACNB4 (calcium voltage-gated channel auxiliary subunit beta 4)
- GRM7 (glutamate metabotropic receptor 7)
- KCNB1 (potassium voltage-gated channel subfamily B member 1)
- KCNT1 (potassium sodium-activated channel subfamily T member 1)
- KCNJ2 (potassium inwardly rectifying channel subfamily J member 2)
- SCN2A (sodium voltage-gated channel alpha subunit 2)
- CATSPER1 (cation channel sperm associated 1)
- TPCN2 (two pore segment channel 2)
- KCNQ2 (potassium voltage-gated channel subfamily Q member 2)
- CACNA1H (calcium voltage-gated channel subunit alpha1 H)
- KCNE3 (potassium voltage-gated channel subfamily E regulatory subunit 3)
- CATSPER2 (cation channel sperm associated 2)
- KCNV2 (potassium voltage-gated channel modifier subfamily V member 2)
- CACNG4 (calcium voltage-gated channel auxiliary subunit gamma 4)
- KCNJ3 (potassium inwardly rectifying channel subfamily J member 3)
- KCNJ12 (potassium inwardly rectifying channel subfamily J member 12)
- KCNA6 (potassium voltage-gated channel subfamily A member 6)
- TMC2 (transmembrane channel like 2)
- HCN1 (hyperpolarization activated cyclic nucleotide gated potassium channel 1)
- SCN11A (sodium voltage-gated channel alpha subunit 11)
- KCNAB1 (potassium voltage-gated channel subfamily A regulatory beta subunit 1)
- KCNQ5 (potassium voltage-gated channel subfamily Q member 5)
- SCN10A (sodium voltage-gated channel alpha subunit 10)
- KCNF1 (potassium voltage-gated channel modifier subfamily F member 1)
- KCNJ11 (potassium inwardly rectifying channel subfamily J member 11)
- KCNG4 (potassium voltage-gated channel modifier subfamily G member 4)
- TMC1 (transmembrane channel like 1)
- CACNB2 (calcium voltage-gated channel auxiliary subunit beta 2)
- KCNK3 (potassium two pore domain channel subfamily K member 3)
- KCNA5 (potassium voltage-gated channel subfamily A member 5)
- KCNG3 (potassium voltage-gated channel modifier subfamily G member 3)
- SCN4A (sodium voltage-gated channel alpha subunit 4)
- KCNC3 (potassium voltage-gated channel subfamily C member 3)
- KCNG1 (potassium voltage-gated channel modifier subfamily G member 1)
- CACNA1G (calcium voltage-gated channel subunit alpha1 G)
- KCNH5 (potassium voltage-gated channel subfamily H member 5)
- RYR1 (ryanodine receptor 1)
- KCNA3 (potassium voltage-gated channel subfamily A member 3)
- CACNA2D3 (calcium voltage-gated channel auxiliary subunit alpha2delta 3)
- NALCN (sodium leak channel, non-selective)
- KCNH6 (potassium voltage-gated channel subfamily H member 6)
- HTR3A (5-hydroxytryptamine receptor 3A)
- KCNJ1 (potassium inwardly rectifying channel subfamily J member 1)
- KCNK1 (potassium two pore domain channel subfamily K member 1)
- KCNAB3 (potassium voltage-gated channel subfamily A regulatory beta subunit 3)
- KCNJ9 (potassium inwardly rectifying channel subfamily J member 9)
- CATSPER3 (cation channel sperm associated 3)
- KCNK6 (potassium two pore domain channel subfamily K member 6)
- CACNA1B (calcium voltage-gated channel subunit alpha1 B)
- KCNE2 (potassium voltage-gated channel subfamily E regulatory subunit 2)
- KCNJ13 (potassium inwardly rectifying channel subfamily J member 13)
- CACNA1A (calcium voltage-gated channel subunit alpha1 A)
- KCNJ5 (potassium inwardly rectifying channel subfamily J member 5)
- NOX1 (NADPH oxidase 1)
- KCNC2 (potassium voltage-gated channel subfamily C member 2)
- CACNA1F (calcium voltage-gated channel subunit alpha1 F)
- CACNG7 (calcium voltage-gated channel auxiliary subunit gamma 7)
- NCS1 (neuronal calcium sensor 1)
- KCNA7 (potassium voltage-gated channel subfamily A member 7)
- KCNJ16 (potassium inwardly rectifying channel subfamily J member 16)
- KCNH3 (potassium voltage-gated channel subfamily H member 3)
- CNGB3 (cyclic nucleotide gated channel subunit beta 3)
- KCNH4 (potassium voltage-gated channel subfamily H member 4)
- SCN7A (sodium voltage-gated channel alpha subunit 7)
- KCND1 (potassium voltage-gated channel subfamily D member 1)
- HVCN1 (hydrogen voltage gated channel 1)
- SCN8A (sodium voltage-gated channel alpha subunit 8)
- KCNJ8 (potassium inwardly rectifying channel subfamily J member 8)
- CACNA1C (calcium voltage-gated channel subunit alpha1 C)
- KCNJ6 (potassium inwardly rectifying channel subfamily J member 6)
- CACNG8 (calcium voltage-gated channel auxiliary subunit gamma 8)
- KCNG2 (potassium voltage-gated channel modifier subfamily G member 2)
- OPRM1 (opioid receptor mu 1)
- KCNS3 (potassium voltage-gated channel modifier subfamily S member 3)
- KCNA10 (potassium voltage-gated channel subfamily A member 10)
- CACNA1D (calcium voltage-gated channel subunit alpha1 D)
- CACNA2D2 (calcium voltage-gated channel auxiliary subunit alpha2delta 2)
- KCNS2 (potassium voltage-gated channel modifier subfamily S member 2)
- REST (RE1 silencing transcription factor)
- KCNE1 (potassium voltage-gated channel subfamily E regulatory subunit 1)
- CACNA2D1 (calcium voltage-gated channel auxiliary subunit alpha2delta 1)
- HCN2 (hyperpolarization activated cyclic nucleotide gated potassium and sodium channel 2)
- KCNS1 (potassium voltage-gated channel modifier subfamily S member 1)
- KCNK2 (potassium two pore domain channel subfamily K member 2)
- IL1RAPL1 (interleukin 1 receptor accessory protein like 1)
- SCN4B (sodium voltage-gated channel beta subunit 4)
- KCNJ15 (potassium inwardly rectifying channel subfamily J member 15)
- KCNH1 (potassium voltage-gated channel subfamily H member 1)
- CACNB3 (calcium voltage-gated channel auxiliary subunit beta 3)
- KCNU1 (potassium calcium-activated channel subfamily U member 1)
- CACNB1 (calcium voltage-gated channel auxiliary subunit beta 1)
- KCNQ3 (potassium voltage-gated channel subfamily Q member 3)
- KCNA4 (potassium voltage-gated channel subfamily A member 4)
- PKD2 (polycystin 2, transient receptor potential cation channel)
- KCNQ1 (potassium voltage-gated channel subfamily Q member 1)
- CACNG1 (calcium voltage-gated channel auxiliary subunit gamma 1)
- CACNA2D4 (calcium voltage-gated channel auxiliary subunit alpha2delta 4)
- SCN5A (sodium voltage-gated channel alpha subunit 5)
- KCNJ10 (potassium inwardly rectifying channel subfamily J member 10)
- KCNJ4 (potassium inwardly rectifying channel subfamily J member 4)
- KCNH7 (potassium voltage-gated channel subfamily H member 7)
- CACNG2 (calcium voltage-gated channel auxiliary subunit gamma 2)
- TPCN1 (two pore segment channel 1)
- GAS6 (growth arrest specific 6)
- SCN3B (sodium voltage-gated channel beta subunit 3)
- KCNE5 (potassium voltage-gated channel subfamily E regulatory subunit 5)
- ITGAV (integrin subunit alpha V)
- SCN3A (sodium voltage-gated channel alpha subunit 3)

Link: http://amigo.geneontology.org/amigo/term/GO:0022843
